Organism: Rattus norvegicus
Source: Gene Ontology annotations
Aspect: biological process
Evidence codes: IBA biological aspect of ancestor; ISO sequence orthology

Genes annotated directly (1):
- Jmy (junction mediating and regulatory protein, p53 cofactor): involved in, IBA; ISO

GO term: 'de novo' actin filament nucleation
The actin nucleation process in which actin monomers combine in the absence of any existing actin filaments; elongation of the actin oligomer formed by nucleation leads to the formation of an unbranched filament.
Identifier: GO:0070060
Parent terms: is a actin nucleation
